Organism: Rattus norvegicus
Source: Alliance of Genome Resources disease annotations
Evidence codes: IEA electronic annotation

Associated genes (1):
- Septin9 (septin 9): implicated via orthology, IEA based on SEPTIN9 (Hsa)

Disease: brachial plexus neuritis
A brachial plexus neuropathy that affects the chest, shoulder, arm and hand.
Identifier: DOID:3689
Synonyms: amyotrophic neuralgia; amyotrophic neuralgias; Brachial Neuralgia; brachial neuralgias; Brachial Neuritis; Cervico Brachial Neuralgia
Parent terms: is a neuritis; is a syndrome; is a brachial plexus neuropathy
